microRNA set: ARHGAP12
Species: Homo sapiens
Database: miEAA, NPInter precursor

microRNAs (6):
hsa-mir-181c hsa-mir-181d hsa-mir-191 hsa-mir-411 hsa-mir-6807 hsa-mir-6838
